Organism: Homo sapiens
Source: Harmonizome dataset DisGeNET Gene-Disease Associations
Set type: disease
Association: gene-disease associations curated from genetic association studies
Measurement: genetic association by data aggregation from genome-wide association and other genetic association studies

Genes (12):
- AKR1B1 (aldo-keto reductase family 1 member B)
- CASP3 (caspase 3)
- CRYGD (crystallin gamma D)
- EAF2 (ELL associated factor 2)
- EPHA2 (EPH receptor A2)
- IL1B (interleukin 1 beta)
- IL6 (interleukin 6)
- LAMA3 (laminin subunit alpha 3)
- SOD1 (superoxide dismutase 1)
- TCHP (trichoplein keratin filament binding)
- TGFB1 (transforming growth factor beta 1)
- TGFB2 (transforming growth factor beta 2)

Gene list: Induced Cataract
Link: https://www.disgenet.org/browser/0/1/0/C1708502
